Organism: Macaca mulatta
Source: Gene Ontology annotations
Aspect: molecular function
Evidence codes: IBA biological aspect of ancestor; IEA electronic annotation

Genes annotated directly (2):
- DHX40: enables, IBA
- DHX38: enables, IBA

Genes annotated directly: enables, IEA (6):
AQR, DHX9, HELZ2, SKIC2, SUPV3L1, YTHDC2

GO term: 3'-5' RNA helicase activity
Unwinding of an RNA helix in the 3' to 5' direction, driven by ATP hydrolysis.
Identifier: GO:0034458
Synonyms: 3' to 5' RNA helicase activity; ATP-dependent 3' to 5' RNA helicase activity; ATP-dependent 3'-5' RNA helicase activity
Parent terms: is a RNA helicase activity
